Microtubule polymerization (MicroTu poly)
Therapeutic Target Database, clinical trial target



Drugs by highest clinical status
Phase 1/2: AMXI 5001
